microRNA: cfa-let-7j
Species: Canis lupus familiaris
Database: miRDB v6.0
Method: targets predicted by MirTarget, scored from 50 to 100; a score above 80 is most likely real

Predicted targets, score 80 to 90 (65):
C25H8orf58, PALD1, PRPF38B, RAB3GAP2, ZBTB5, ALOX12, ZNF512B, SEC16B, DDX19A, ZNF35, KLHL38, GALE, DMD, DTX2, RPUSD3, PHACTR3, MARCHF9, TTLL6, DUSP22, LRIG2, CRYZL2, CPEB1, CNOT6L, SPPL2B, YOD1,
E2F6, PRTG, RGS16, GPATCH3, LIN28B, KLHDC8B, NPHP3, SEMA4F, IGF1R, RAB11FIP4, CEMIP2, LALBA, DDX19B, GNG5, PPP1R15B, KCTD21, TIFA, IGF2BP2, PSD3, ZBTB39, NEMP1, NGLY1, ZNF322, FAM135A, MAPK8,
POLL, RIMOC1, CYP8B1, MED6, RGS6, TGFBR3, KLK10, IL13, DNPH1, FNIP1, BIN3, FAXC, SOWAHA, PROX2, FRAS1

Predicted targets, score 90 to 100 (32):
ACTA1, ARHGEF38, ARID3C, ATP8B4, C1H19orf47, CBX5, CLP1, COIL, DORIP1, ERCC6, FASLG, FBXL12, FNDC3A, FRMD4B, GATM, HIC2, IGF2BP3, LRIG3, MAP4K3, MAPK6, NAP1L1, NHLRC3, PBX3, PGRMC1, PXT1,
RUMY1, SLC4A9, SPRYD4, STARD13, TTLL4, XKR8, ZFYVE26

Transcript models since retired from RefSeq, score 80 or more (149):
XM_003431802, XM_003431985, XM_003433840, XM_005615249, XM_005615250, XM_005615251, XM_005615252, XM_005615254, XM_005615256, XM_005615761, XM_005616566, XM_005616568, XM_005616569, XM_005618387, XM_005618389, XM_005620295, XM_005620658, XM_005620659, XM_005620988, XM_005621282, XM_005623489, XM_005623609, XM_005625561, XM_005625590, XM_005626308,
XM_005626309, XM_005628956, XM_005628957, XM_005628959, XM_005628960, XM_005629163, XM_005629164, XM_005629564, XM_005630126, XM_005630128, XM_005630146, XM_005630373, XM_005630374, XM_005630512, XM_005630513, XM_005630843, XM_005632267, XM_005632268, XM_005633239, XM_005634288, XM_005635321, XM_005635322, XM_005635472, XM_005636618, XM_005637483,
XM_005637569, XM_005638142, XM_005638143, XM_005638144, XM_005638154, XM_005638522, XM_005639420, XM_005639910, XM_005639911, XM_005639968, XM_005639970, XM_005640191, XM_005640192, XM_005640664, XM_005640665, XM_005641029, XM_005641030, XM_005641032, XM_005641037, XM_005641038, XM_005641551, XM_005641552, XM_014106692, XM_014106693, XM_014107177,
XM_014107178, XM_014107367, XM_014107415, XM_014108282, XM_014108288, XM_014108899, XM_014109382, XM_014109574, XM_014109614, XM_014109615, XM_014109701, XM_014110449, XM_014110452, XM_014111342, XM_014111343, XM_014111344, XM_014111346, XM_014111347, XM_014111349, XM_014112455, XM_014112459, XM_014112872, XM_014113209, XM_014113509, XM_014113989,
XM_014113990, XM_014114179, XM_014114352, XM_014114613, XM_014116031, XM_014116033, XM_014116766, XM_014116767, XM_014117435, XM_014117818, XM_014117881, XM_014118106, XM_014118107, XM_014118125, XM_014118169, XM_014118865, XM_014119183, XM_014119210, XM_014119515, XM_014119516, XM_014119517, XM_014119519, XM_014119639, XM_014120003, XM_014120004,
XM_014120005, XM_014120006, XM_014120079, XM_014120081, XM_014120352, XM_014120470, XM_014120471, XM_014120692, XM_014121604, XM_014122106, XM_014122355, XM_014122479, XM_538813, XM_540181, XM_543942, XM_544664, XM_546814, XM_547027, XM_844638, XM_847139, XM_848143, XM_849877, XM_850079, XM_861041
